Organism: Macaca mulatta
Source: Gene Ontology annotations
Aspect: molecular function
Evidence codes: IBA biological aspect of ancestor; IEA electronic annotation

Genes annotated directly (2):
- GCLC: enables, IBA; IEA
- GCLM: contributes to, IEA

GO term: glutamate-cysteine ligase activity
Catalysis of the reaction: L-cysteine + L-glutamate + ATP = L-gamma-glutamyl-L-cysteine + ADP + 2 H+ + phosphate.
Identifier: GO:0004357
Parent terms: is a acid-amino acid ligase activity
